Structure: vulval cell
Species: Caenorhabditis elegans
Database: WormBase anatomy annotations
Description: Hermaphrodite vulva
Identifier: WBbt:0004482
Parent terms: is a vulval syncytia precursor

Genes expressed here (1):
- nhr-57 (Nuclear hormone receptor family member nhr-57): WBPaper00056812
